Transcription factor: ZNF621 (zinc finger protein 621)
Species: Homo sapiens
Database: ChEA3 tissue library, pancreas
Content: genes co-expressed with the factor in samples of this tissue

Co-expressed genes (300):
ZNF37BP, MIPOL1, HERC2P9, ZNF8, BLOC1S6, TBC1D8B, RPAP2, ZNF605, LRIG2, ZNF587, NOPCHAP1, MORC4, SCAND2P, TMEM45A, ZNF814, ATP9B, ODF2L, KIAA1328, ZNF383, ZSCAN30, NCBP3, RILPL1, LRCH3, GK5, AL354822.1,
CFLAR, FAM227A, AC024560.3, NPHP3, MPV17L, CROCCP3, ORC4, KPNA5, VPS13B, ADAMTSL3, SZT2, RP3-449O17.1, ASTN2, SULT1B1, NBPF9, HINFP, GSG1, SRGAP1, FAM241A, ZNF789, BMS1P1, GTF2IP20, GABPB2, AGO3, FBXL20,
L3MBTL1, ZNF891, ZNF154, ZNF37A, RBM5, FRK, ZNF793, TMEM212, ZNF224, ZNF233, FNBP4, BAZ2B, NAIP, RAD51D, MDM4, SFT2D2, USP8, INTU, EFCAB6, CYSLTR1, XRCC2, ZNF713, ZNF70, RP11-1023L17.1, SPDYE16,
AC017081.1, AC017081.3, S100PBP, RP11-252A24.2, BPTF, VPS53, STARD9, ASB3, ZNF674, ZNF506, NKTR, CHFR, RBM28, EP400P1, TRIM52, ZNF611, N4BP2L2, CNKSR3, TMEM182, ZNF26, DMTF1, NSUN5P1, INPP5B, AC009060.1, ASPA,
AC073333.1, USP49, PEAK1, REL, FCAR, TMEM120B, FAM228B, SHPRH, SPDYE1, XPNPEP3, ZNF785, CTC-281F24.3, PEX26, ZNF347, FBXO15, DNHD1, FSIP2, TCEANC2, LUC7L, AKAP9, ZNF431, LINC02210, NRDE2, CHD7, C4orf36,
SLC35E3, SFXN2, GOLGA2P5, CEP89, ZCCHC8, LRRC37A2, SYT15, C3orf62, ZNF440, POLR2J3, ENOSF1, ZNF169, ADAM32, SPDYE5, GTF2IP12, STRC, CATSPER2, NIBAN3, ADGRD2, TNFRSF9, ZNF234, ALPK1, PRRC2C, LCLAT1, ZNF101,
HTN1, ZNF445, RP11-153M7.3, CLK3, HEMK1, CATSPERG, CFAP54, CHST12, SLC2A11, SLC9A4, OPA3, SLFN12L, PCDHGA8, PDE6A, USHBP1, CASP16P, AP000347.2, OGG1, TMEM106A, C2orf92, ZNF665, METTL2B, BTBD19, DIP2A, RSKR,
WDR59, DNASE1, SEPTIN7P2, MSH5, SMYD4, ZNF791, TRPV3, MYLK3, LRRC57, BCLAF3, CCDC169, FCRL5, BCAS3, SPN, TAF8, PRDM15, NADSYN1, GNRHR2, ZNF829, EGFL8, C5AR2, SPDYE3, AF111168.1, TRPV1, SMG1P1,
ZNF529, DNAAF9, FBXW12, ZFC3H1, RBM25, CFAP74, ZNF765, CPLANE1, EFHC1, ANKHD1, C2CD3, AC004824.1, AC004824.2, LINC01347, RP11-619A10.1, IL12RB1, ACSF3, KHDC4, EPB41L4A, PCGF3, LRRC37A3, CCDC144BP, MYO18A, NECTIN4-AS1, POU5F2,
DDHD1, OPHN1, CSPG4P12, HLA-DQA1, MROH7, TIGD1, ZBTB37, ZBTB8A, RP11-206L10.2, DST, MAPKAPK5, HERC2P5, CCDC180, CCDC150, KMT2A, SCAI, IGHVII-30-43, ZBTB8B, ZNF382, ANKDD1A, WDR73, HERC2P8, INSL6, NPIPB4, CRYBB2P1,
KCTD19, WDPCP, RP11-526A4.1, CCDC30, LHFPL5, TSPAN10, PLEKHH2, AC005086.2, CLUHP3, SBF2, RIF1, TRIM73, SPTLC3, FBXL18, REV3L, FBXL2, GYG2P1, HTR3B, KCNC4, GPR155, POU2F1, AL023875.1, RP11-749H20.3, BOD1L1, DRAXIN,
SLC60A2, CDKL5, MOSPD2, GTF2IRD2, MYCBPAP, ZNF471, CCDC122, USP33, PDE4C, ZC3H12D, CTB-159G17.3, STAG3, GANC, SPDYE10, LDHAL6CP, PROSER3, CCDC200, ZC3H8, ZMAT1, HTN3, ANKRD36B, STAG3L3, SPECC1L-ADORA2A, CYP3A5, PIGL
